microRNA set: Chromosome 6
Species: Mus musculus
Database: miEAA, miRBase Chromosomes precursor

microRNAs (44):
- mmu-mir-12201
- mmu-mir-129-1
- mmu-mir-141
- mmu-mir-148a
- mmu-mir-182
- mmu-mir-183
- mmu-mir-196b
- mmu-mir-200c
- mmu-mir-29a
- mmu-mir-29b-1
- mmu-mir-3098
- mmu-mir-335
- mmu-mir-3470a
- mmu-mir-468
- mmu-mir-489
- mmu-mir-490
- mmu-mir-592
- mmu-mir-6370
- mmu-mir-6371
- mmu-mir-6373
- mmu-mir-6374
- mmu-mir-6375
- mmu-mir-6376
- mmu-mir-653
- mmu-mir-680-1
- mmu-mir-704
- mmu-mir-7040
- mmu-mir-7041
- mmu-mir-7042
- mmu-mir-7043
- mmu-mir-7044
- mmu-mir-7045
- mmu-mir-705
- mmu-mir-706
- mmu-mir-7231
- mmu-mir-7232
- mmu-mir-7233
- mmu-mir-7649
- mmu-mir-7660
- mmu-mir-7661
- mmu-mir-7670
- mmu-mir-8112
- mmu-mir-8113
- mmu-mir-96
